Relations of Homo sapiens HECW1 in curated interaction databases, through Pathway Commons

HECW1 interacts with CACNA1A (IntAct/BioGRID) [PMID 21078624]; DVL1 (BioGRID/HPRD) [PMID 14684739]; ENTREP3 (IntAct/BioGRID) [PMID 28514442, 33961781]; FBXL15 (IntAct/BioGRID) [PMID 21572392]; GFI1B (IntAct/BioGRID/HPRD) [PMID 16713569]; HECW2 (BioGRID) [PMID 24163370]; HERC5 (BioGRID) [PMID 35671810]; ILDR1 (BioGRID) [PMID 33961781]; LDLRAD4 (IntAct/BioGRID) [PMID 26186194, 28514442, 33961781]; MPHOSPH8 (IntAct/BioGRID) [PMID 26496610]; PRRG1 (BioGRID) [PMID 33961781]; PRRG4 (IntAct/BioGRID) [PMID 23873930]; RNF43 (BioGRID) [PMID 21108931]; SCNN1A (BioGRID) [PMID 11244092]; SCNN1B (BioGRID) [PMID 11244092]; SHANK3 (IntAct/BioGRID) [PMID 21653829]; SLFN11 (BioGRID) [PMID 33536335]; SOD1 (BioGRID) [PMID 14684739]; SSR4 (BioGRID/HPRD) [PMID 14684739]; TMEM171 (BioGRID) [PMID 33961781]; TNK2 (BioGRID) [PMID 19144635]; TP53 (BioGRID) [PMID 18223681]; TSC1 (IntAct/BioGRID) [PMID 21653829]; UBC (BioGRID) [PMID 25723849]; UBE2D1 (BioGRID) [PMID 25723849].
HECW1 interacts with UBE2D2 (BioGRID) [PMID 25723849]; UBE2D3 (BioGRID) [PMID 25723849]; UBE2J2 (BioGRID) [PMID 26949039]; UBE2L3 (BioGRID) [PMID 25723849]; USP7 (IntAct/BioGRID/HPRD) [PMID 16713569]; VAX1 (IntAct/BioGRID) [PMID 32296183]; VIRMA (BioGRID) [PMID 29507755]; ZNF707 (BioGRID) [PMID 33961781].